GO term: negative regulation of fibroblast growth factor receptor signaling pathway
Species: Gallus gallus
Database: Gene Ontology annotations
Description: Any process that stops, prevents, or reduces the frequency, rate or extent of fibroblast growth factor receptor signaling pathway activity.
Identifier: GO:0040037
Synonyms: down regulation of fibroblast growth factor receptor signaling pathway; down-regulation of fibroblast growth factor receptor signaling pathway; downregulation of fibroblast growth factor receptor signaling pathway; negative regulation of FGF receptor signaling pathway; negative regulation of FGF receptor signalling pathway; negative regulation of FGFR signaling pathway
Parent terms: is a negative regulation of signal transduction; is a regulation of fibroblast growth factor receptor signaling pathway; is a negative regulation of cellular response to growth factor stimulus
Regulates: negatively regulates fibroblast growth factor receptor signaling pathway
Aspect: biological process
Evidence codes: IBA biological aspect of ancestor; IEA electronic annotation

Genes annotated directly (5):
- CREB3L1 (cAMP responsive element binding protein 3 like 1): involved in, IEA
- SPRY1 (sprouty RTK signaling antagonist 1): involved in, IBA; IEA
- SULF1 (sulfatase 1): involved in, IBA; IEA
- SULF2 (sulfatase 2): involved in, IBA; IEA
- THBS1 (thrombospondin 1): involved in, IEA

Genes annotated directly: involved in, IBA (5):
SPRY3, SPRY4, GPC1, SHISA2, SPRY2
